# LINC02752

Organism: Homo sapiens
Source: Enrichr library lncHUB lncRNA Co-Expression
Set type: genes whose expression correlates most with the named gene across public RNA-seq samples
Resource: https://amp.pharm.mssm.edu/lnchub/

Genes (100):
HAPLN1 ENTHD1 FOLR1 DPYSL3 TGFB1I1 CCL1 SRGAP2B TMEM100 C3orf70 GLIPR2 ADAM19 ATP8B2 RNF144A OR5D16 BMX MAP4 NRP2 RSU1 RASL12 ST6GALNAC5 IFT81 MICAL3 ACTN1 CEP97 ITGA7
MARVELD1 GPR21 TEX13D XCL1 KCNMB1 CD80 MYL9 GIPC3 RAB9B CCN5 CFL2 PDLIM7 C8orf88 CEP295NL ST8SIA1 MFGE8 P2RX7 CCR7 SUSD5 TIMP2 MCAM FERMT2 ZBTB47 CASQ2 ARHGAP31
TPM2 CCDC50 CCL8 PPP1R12B RPE65 CSRP1 GJA3 C10orf90 LINGO1 LOXL3 RAB23 CNIH3 TRPC4 COL19A1 ASB2 PLEKHO1 OCM C22orf23 DENND5A TAF10 SPIC RASSF3 RASGEF1C GLRA4 MSRB3
LIX1L NTF3 ATP6V1E2 CCL3 SLC24A3 IFNG ACTA2 MYLK LMOD1 TREML2 MYOCD EBI3 ARNT2 SRGAP2C ILK FLNA HEY2 JPH2 DNAJB5 GAL3ST4 HSF2BP WIPF1 CNBD1 IRAG1 FCRLA
